# sperm cytoplasmic droplet

Organism: Macaca mulatta
Source: Gene Ontology annotations
Aspect: cellular component
Evidence codes: IEA electronic annotation

A small amount of cytoplasm surrounded by a cell membrane that is generally retained in spermatozoa after spermiogenesis, when the majority of the cytoplasm is phagocytosed by Sertoli cells to produce what are called residual bodies. Initially, the droplet is located at the neck just behind the head of an elongated spermatid. During epididymal transit, the cytoplasmic droplet migrates caudally to the annulus at the end of the midpiece; the exact position and time varies by species. The cytoplasmic droplet consists of lipids, lipoproteins, RNAs, a variety of hydrolytic enzymes, receptors, ion channels, and Golgi-derived vesicles. The droplet may be involved in regulatory volume loss (RVD) at ejaculation, and in most species, though not in humans, the cytoplasmic droplet is lost at ejaculation. Note that the cytoplasmic droplet is distinct from 'excessive residual cytoplasm' that sometimes remains in epididymal spermatozoa, particularly when spermiogenesis has been disrupted.

Genes annotated directly (3):
- IFT172 (intraflagellar transport 172): located in, IEA
- NME8 (NME/NM23 family member 8): located in, IEA
- PITHD1 (PITH domain containing 1): located in, IEA

Identifier: GO:0097598
Synonyms: sperm residual cytoplasm
Parent terms: is a cytoplasmic vesicle
